PD187489
Homo sapiens, Probes & Drugs

Targets (5):
- CHRM1 (cholinergic receptor muscarinic 1): biochemical pActivity 6.56
- CHRM2 (cholinergic receptor muscarinic 2): biochemical pActivity 6.56
- CHRM3 (cholinergic receptor muscarinic 3): biochemical pActivity 6.56
- CHRM4 (cholinergic receptor muscarinic 4): biochemical pActivity 6.56
- CHRM5 (cholinergic receptor muscarinic 5): biochemical pActivity 6.56
